AK-2292
Homo sapiens, Probes & Drugs

Targets (4):
- CRBN (cereblon): binding agent; biochemical pActivity 9.77; cellular pActivity 6.77
- STAT5A (signal transducer and activator of transcription 5A): binding agent; biochemical pActivity 6.68; cellular pActivity 6.69
- STAT5B (signal transducer and activator of transcription 5B): cellular pActivity 6.83
- STAT6 (signal transducer and activator of transcription 6): cellular pActivity 3.11
